# MIA

Organism: Homo sapiens
Source: miEAA, NPInter mature

microRNAs (2):
hsa-miR-1226-3p hsa-miR-937-3p
